# PMC8260230-elife-64819-supp4.xlsx-Early Late Vs Wymeersch 2019-Guillot Mouse NMP Early DEGs Up In E8 5 NSB

Organism: Homo sapiens
Source: Enrichr library Rummagene signatures
Set type: gene sets mined from supplementary tables of open-access papers
Resource: https://rummagene.com/

Labelled up (37):
APOE, BCAT1, BEX4, CDH1, CDX1, CHCHD10, CITED2, CRIP2, DNMT3B, DUT, EEF1D, EMB, FGFBP3, FKBP11, FST, GRSF1, HOXA1, HSP90AA1, HSP90AA4P, KRT18, NEFM, NKX1-2, NR6A1, PHLDA2, POLR1D,
POU5F1, POU5F1B, RBBP7, RBP1, RBPMS2, RXRG, SLC7A3, STX3, TRH, UPP1, WFDC2, WNT8A

Study: PMC8260230
